Organism: Mus musculus
Source: Alliance of Genome Resources curated wild-type expression
Aspect: anatomical structure

Genes expressed here (2):
- Slit3 (slit guidance ligand 3): (TS23, RNA in situ) PMID:33347679
- Gdf5 (growth differentiation factor 5): (TS23, RNA in situ) PMID:30225906; (TS22, RNA in situ) PMID:30225906

Structure: forelimb distal interphalangeal joint
Identifier: EMAPA:38046
Parent terms: is a forelimb interphalangeal joint; is a distal interphalangeal joint
